Relations of Homo sapiens FEV in curated interaction databases, through Pathway Commons

FEV interacts with ACTR6 (IntAct/BioGRID) [PMID 35140242]; ARID1A (IntAct/BioGRID) [PMID 35140242]; ARID1B (IntAct/BioGRID) [PMID 35140242]; ARID2 (IntAct/BioGRID) [PMID 35140242]; ARID3A (IntAct/BioGRID) [PMID 35140242]; ARID4B (IntAct/BioGRID) [PMID 35140242]; ARNT (IntAct/BioGRID) [PMID 35140242]; ASXL2 (IntAct/BioGRID) [PMID 35140242]; ATF1 (IntAct/BioGRID) [PMID 35140242]; ATRX (IntAct/BioGRID) [PMID 35140242]; ATXN1 (IntAct/BioGRID) [PMID 35140242]; ATXN1L (IntAct/BioGRID) [PMID 35140242]; BAP1 (IntAct/BioGRID) [PMID 35140242]; BCL11A (IntAct/BioGRID) [PMID 35140242]; BCL7A (IntAct/BioGRID) [PMID 35140242]; BCL7B (IntAct/BioGRID) [PMID 35140242]; BCL9 (IntAct/BioGRID) [PMID 35140242]; BCOR (IntAct/BioGRID) [PMID 35140242]; BEND3 (IntAct/BioGRID) [PMID 35140242]; BICRA (IntAct/BioGRID) [PMID 35140242]; BRD7 (IntAct/BioGRID) [PMID 35140242]; BRMS1L (IntAct/BioGRID) [PMID 35140242]; C15orf39 (IntAct/BioGRID) [PMID 35140242]; CBX2 (IntAct/BioGRID) [PMID 35140242]; CHD6 (IntAct/BioGRID) [PMID 35140242].
FEV interacts with CHD7 (IntAct/BioGRID) [PMID 35140242]; CIC (IntAct/BioGRID) [PMID 35140242]; CREB1 (IntAct/BioGRID) [PMID 35140242]; CREBBP (IntAct/BioGRID) [PMID 35140242]; CTCF (IntAct/BioGRID) [PMID 35140242]; CUX1 (IntAct/BioGRID) [PMID 35140242]; CXXC1 (IntAct/BioGRID) [PMID 35140242]; DACH1 (IntAct/BioGRID) [PMID 35140242]; DNTTIP1 (IntAct/BioGRID) [PMID 35140242]; DPF1 (IntAct/BioGRID) [PMID 35140242]; DPF2 (IntAct/BioGRID) [PMID 35140242]; E2F6 (IntAct/BioGRID) [PMID 35140242]; EHMT1 (IntAct/BioGRID) [PMID 35140242]; EHMT2 (IntAct/BioGRID) [PMID 35140242]; ELF1 (IntAct/BioGRID) [PMID 35140242]; EMSY (IntAct/BioGRID) [PMID 35140242]; EP300 (IntAct/BioGRID) [PMID 35140242]; EP400 (IntAct/BioGRID) [PMID 35140242]; FBRS (IntAct/BioGRID) [PMID 35140242]; FBRSL1 (IntAct/BioGRID) [PMID 35140242]; FOXC1 (IntAct/BioGRID) [PMID 35140242]; FOXK1 (IntAct/BioGRID) [PMID 35140242]; FOXP1 (IntAct/BioGRID) [PMID 35140242]; FOXP2 (IntAct/BioGRID) [PMID 35140242]; FOXP4 (IntAct/BioGRID) [PMID 35140242].
FEV interacts with GABPA (IntAct/BioGRID) [PMID 35140242]; GATA4 (IntAct/BioGRID) [PMID 35140242]; GATA6 (IntAct/BioGRID) [PMID 35140242]; GMEB2 (IntAct/BioGRID) [PMID 35140242]; GPATCH8 (IntAct/BioGRID) [PMID 35140242]; GSE1 (IntAct/BioGRID) [PMID 35140242]; GTF3C1 (IntAct/BioGRID) [PMID 35140242]; GTF3C2 (IntAct/BioGRID) [PMID 35140242]; HIC2 (IntAct/BioGRID) [PMID 35140242]; HIVEP1 (IntAct/BioGRID) [PMID 35140242]; HMG20A (IntAct/BioGRID) [PMID 35140242]; HMG20B (IntAct/BioGRID) [PMID 35140242]; HMGB3 (IntAct/BioGRID) [PMID 35140242]; HOMEZ (IntAct/BioGRID) [PMID 35140242]; HOXB9 (IntAct/BioGRID) [PMID 35140242]; HOXC9 (IntAct/BioGRID) [PMID 35140242]; KAT6A (BioGRID) [PMID 35140242]; KCTD15 (IntAct/BioGRID) [PMID 35140242]; KDM2B (IntAct/BioGRID) [PMID 35140242]; KDM6A (IntAct/BioGRID) [PMID 35140242]; KIFC1 (IntAct/BioGRID) [PMID 35140242]; KMT2A (IntAct/BioGRID) [PMID 35140242]; KMT2B (IntAct/BioGRID) [PMID 35140242]; KMT2C (IntAct/BioGRID) [PMID 35140242]; KMT2D (IntAct/BioGRID) [PMID 35140242].
FEV interacts with L3MBTL2 (IntAct/BioGRID) [PMID 35140242]; L3MBTL3 (IntAct/BioGRID) [PMID 35140242]; LDB1 (IntAct/BioGRID) [PMID 35140242]; LENG8 (IntAct/BioGRID) [PMID 35140242]; LIN54 (IntAct/BioGRID) [PMID 35140242]; MAML1 (IntAct/BioGRID) [PMID 35140242]; MAX (IntAct/BioGRID) [PMID 35140242]; MECOM (IntAct/BioGRID) [PMID 35140242]; MGA (IntAct/BioGRID) [PMID 35140242]; MIDEAS (IntAct/BioGRID) [PMID 35140242]; MLLT10 (IntAct/BioGRID) [PMID 35140242]; MNX1 (IntAct/BioGRID) [PMID 35140242]; MORC4 (IntAct/BioGRID) [PMID 35140242]; MSANTD2 (IntAct/BioGRID) [PMID 35140242]; MYBL2 (IntAct/BioGRID) [PMID 35140242]; NCOA2 (IntAct/BioGRID) [PMID 35140242]; NCOA3 (IntAct/BioGRID) [PMID 35140242]; NCOA6 (IntAct/BioGRID) [PMID 35140242]; NCOR1 (IntAct/BioGRID) [PMID 35140242]; NCOR2 (IntAct/BioGRID) [PMID 35140242]; NFIA (IntAct/BioGRID) [PMID 35140242]; NFIB (IntAct/BioGRID) [PMID 35140242]; NFIC (IntAct/BioGRID) [PMID 35140242]; NFRKB (IntAct/BioGRID) [PMID 35140242]; NIPBL (IntAct/BioGRID) [PMID 35140242].
FEV interacts with NR2C1 (IntAct/BioGRID) [PMID 35140242]; NR2C2 (IntAct/BioGRID) [PMID 35140242]; PAX5 (BioGRID) [PMID 35140242]; PAXIP1 (IntAct/BioGRID) [PMID 35140242]; PBRM1 (IntAct/BioGRID) [PMID 35140242]; PBX2 (IntAct/BioGRID) [PMID 35140242]; PCGF1 (IntAct/BioGRID) [PMID 35140242]; PCGF3 (IntAct/BioGRID) [PMID 35140242]; PCGF5 (IntAct/BioGRID) [PMID 35140242]; PHC3 (IntAct/BioGRID) [PMID 35140242]; PHF10 (IntAct/BioGRID) [PMID 35140242]; PHF12 (IntAct/BioGRID) [PMID 35140242]; PHF21A (IntAct/BioGRID) [PMID 35140242]; PIAS1 (IntAct/BioGRID) [PMID 35140242]; PIAS2 (IntAct/BioGRID) [PMID 35140242]; POGZ (IntAct/BioGRID) [PMID 35140242]; POU2F1 (IntAct/BioGRID) [PMID 35140242]; PRR12 (IntAct/BioGRID) [PMID 35140242]; PRRC2B (IntAct/BioGRID) [PMID 35140242]; PSMB4 (IntAct/BioGRID) [PMID 35140242]; PSMB5 (IntAct/BioGRID) [PMID 35140242]; QSER1 (IntAct/BioGRID) [PMID 35140242]; RAD54L2 (IntAct/BioGRID) [PMID 35140242]; RFX1 (IntAct/BioGRID) [PMID 35140242]; RFX5 (IntAct/BioGRID) [PMID 35140242].
FEV interacts with RING1 (IntAct/BioGRID) [PMID 35140242]; RLF (IntAct/BioGRID) [PMID 35140242]; RNF2 (IntAct/BioGRID) [PMID 35140242]; RREB1 (IntAct/BioGRID) [PMID 35140242]; RYBP (IntAct/BioGRID) [PMID 35140242]; SALL1 (IntAct/BioGRID) [PMID 35140242]; SATB1 (IntAct/BioGRID) [PMID 35140242]; SATB2 (IntAct/BioGRID) [PMID 35140242]; SETD1A (IntAct/BioGRID) [PMID 35140242]; SIX4 (IntAct/BioGRID) [PMID 35140242]; SIX5 (IntAct/BioGRID) [PMID 35140242]; SMARCD2 (IntAct/BioGRID) [PMID 35140242]; SMC1A (IntAct/BioGRID) [PMID 35140242]; SMC3 (IntAct/BioGRID) [PMID 35140242]; SOX13 (IntAct/BioGRID) [PMID 35140242]; SOX5 (IntAct/BioGRID) [PMID 35140242]; SP2 (IntAct/BioGRID) [PMID 35140242]; SS18L1 (IntAct/BioGRID) [PMID 35140242]; SSBP3 (IntAct/BioGRID) [PMID 35140242]; SUDS3 (IntAct/BioGRID) [PMID 35140242]; SUPT20H (IntAct/BioGRID) [PMID 35140242]; TAF1 (IntAct/BioGRID) [PMID 35140242]; TAF2 (IntAct/BioGRID) [PMID 35140242]; TAF3 (IntAct/BioGRID) [PMID 35140242]; TAF4 (IntAct/BioGRID) [PMID 35140242].
FEV interacts with TAF5 (IntAct/BioGRID) [PMID 35140242]; TAF6 (IntAct/BioGRID) [PMID 35140242]; TAF8 (IntAct/BioGRID) [PMID 35140242]; TAF9 (IntAct/BioGRID) [PMID 35140242]; TAF9B (IntAct/BioGRID) [PMID 35140242]; TCF20 (IntAct/BioGRID) [PMID 35140242]; TCF7L2 (IntAct/BioGRID) [PMID 35140242]; TIMM10 (IntAct/BioGRID) [PMID 35140242]; TIMM9 (IntAct/BioGRID) [PMID 35140242]; TLE1 (IntAct/BioGRID) [PMID 35140242]; TLE3 (IntAct/BioGRID) [PMID 35140242]; TLE4 (IntAct/BioGRID) [PMID 35140242]; TLE5 (IntAct/BioGRID) [PMID 35140242]; TP53 (BioGRID) [PMID 32807901]; TRIM24 (IntAct/BioGRID) [PMID 35140242]; TRPS1 (IntAct/BioGRID) [PMID 35140242]; UBN2 (IntAct/BioGRID) [PMID 35140242]; VEZF1 (IntAct/BioGRID) [PMID 35140242]; VPS72 (IntAct/BioGRID) [PMID 35140242]; WIZ (IntAct/BioGRID) [PMID 35140242]; YAP1 (IntAct/BioGRID) [PMID 35140242]; YY1 (IntAct/BioGRID) [PMID 35140242]; YY1AP1 (IntAct/BioGRID) [PMID 35140242]; ZBTB10 (IntAct/BioGRID) [PMID 35140242]; ZBTB14 (IntAct/BioGRID) [PMID 35140242].
FEV interacts with ZBTB7A (IntAct/BioGRID) [PMID 35140242]; ZEB1 (IntAct/BioGRID) [PMID 35140242]; ZEB2 (IntAct/BioGRID) [PMID 35140242]; ZFHX3 (IntAct/BioGRID) [PMID 35140242]; ZFHX4 (IntAct/BioGRID) [PMID 35140242]; ZHX1 (IntAct/BioGRID) [PMID 35140242]; ZHX2 (IntAct/BioGRID) [PMID 35140242]; ZKSCAN3 (IntAct/BioGRID) [PMID 35140242]; ZKSCAN4 (IntAct/BioGRID) [PMID 35140242]; ZMYM3 (IntAct/BioGRID) [PMID 35140242]; ZMYM4 (IntAct/BioGRID) [PMID 35140242]; ZNF131 (IntAct/BioGRID) [PMID 35140242]; ZNF143 (IntAct/BioGRID) [PMID 35140242]; ZNF148 (IntAct/BioGRID) [PMID 35140242]; ZNF217 (IntAct/BioGRID) [PMID 35140242]; ZNF24 (IntAct/BioGRID) [PMID 35140242]; ZNF281 (IntAct/BioGRID) [PMID 35140242]; ZNF462 (IntAct/BioGRID) [PMID 35140242]; ZNF503 (IntAct/BioGRID) [PMID 35140242]; ZNF512 (IntAct/BioGRID) [PMID 35140242]; ZNF512B (IntAct/BioGRID) [PMID 35140242]; ZNF521 (IntAct/BioGRID) [PMID 35140242]; ZNF608 (IntAct/BioGRID) [PMID 35140242]; ZNF609 (IntAct/BioGRID) [PMID 35140242]; ZNF644 (IntAct/BioGRID) [PMID 35140242].
FEV interacts with ZNF691 (IntAct/BioGRID) [PMID 35140242]; ZNF703 (IntAct/BioGRID) [PMID 35140242]; ZNF746 (IntAct/BioGRID) [PMID 35140242]; ZSCAN21 (IntAct/BioGRID) [PMID 35140242].